Relations of Homo sapiens IL2RA in curated interaction databases, through Pathway Commons

IL2RA interacts with ADGRL1 (BioGRID) [PMID 33961781]; ARL10 (BioGRID) [PMID 33961781]; ATP12A (BioGRID) [PMID 33961781]; ATP1A2 (BioGRID) [PMID 33961781]; ATP2B2 (BioGRID) [PMID 33961781]; ATP2B3 (BioGRID) [PMID 33961781]; ATP2B4 (BioGRID) [PMID 33961781]; CARMIL1 (BioGRID) [PMID 33961781]; CD4 (HPRD) [PMID 7539755]; DYM (BioGRID) [PMID 33961781]; ERGIC2 (BioGRID) [PMID 33961781]; FASTKD1 (BioGRID) [PMID 33961781]; HEATR1 (BioGRID) [PMID 33961781]; HGS (BioGRID) [PMID 24134837]; ICAM1 (BioGRID/HPRD) [PMID 1976256]; IL2 (BIND/IntAct/DIP/BioGRID/HPRD) [PMID 1993646, 2303462, 3116143, 6090949, 6815536, 7868880 and 13 more]; IL2RB (IntAct/DIP/HPRD) [PMID 3116143, 8006584, 11886175, 16477002]; IL2RG (IntAct/DIP) [PMID 16477002]; IL6ST (BioGRID) [PMID 33961781]; INTS1 (BioGRID) [PMID 33961781]; INTS4 (BioGRID) [PMID 33961781]; INTS8 (BioGRID) [PMID 33961781]; LPCAT3 (BioGRID) [PMID 33961781]; LTN1 (BioGRID) [PMID 33961781]; MBLAC2 (BioGRID) [PMID 33961781].
IL2RA interacts with MCU (BioGRID) [PMID 33961781]; MCUB (BioGRID) [PMID 33961781]; MICA (BioGRID) [PMID 33961781]; MTX1 (BioGRID) [PMID 33961781]; NDUFB8 (BioGRID) [PMID 33961781]; NDUFC2 (BioGRID) [PMID 33961781]; NF1 (BioGRID) [PMID 33961781]; NFKB1 (HPRD) [PMID 2497520]; NLRX1 (BioGRID) [PMID 33961781]; PASK (IntAct) [PMID 21418524]; PGAM4 (BioGRID) [PMID 33961781]; RBM14 (BioGRID) [PMID 33961781]; RHOBTB3 (BioGRID) [PMID 33961781]; SACM1L (BioGRID) [PMID 33961781]; SLC10A7 (BioGRID) [PMID 33961781]; SLC25A46 (BioGRID) [PMID 33961781]; SLC30A5 (BioGRID) [PMID 33961781]; SLC47A1 (BioGRID) [PMID 33961781]; SLC9A1 (BioGRID) [PMID 33961781]; SMDT1 (BioGRID) [PMID 33961781]; SNTA1 (BioGRID) [PMID 15123239]; SPPL3 (BioGRID) [PMID 33961781]; STAT3 (HPRD) [PMID 10602027]; STAT5B (HPRD) [PMID 10602027]; TAMM41 (BioGRID) [PMID 33961781].
IL2RA interacts with TM9SF3 (BioGRID) [PMID 33961781]; TMEM192 (BioGRID) [PMID 33961781]; TMT1B (BioGRID) [PMID 33961781]; ULBP3 (BioGRID) [PMID 33961781].
IL2RA is in a complex with IL2 (CORUM) [PMID 2303462]; IL2RB (CORUM) [PMID 2303462, 15561601, 16868550].